Organism: Homo sapiens
Source: Harmonizome dataset TargetScan Predicted Conserved microRNA Targets
Set type: microRNA
Association: target gene-microRNA associations predicted using conserved miRNA seed sequences
Measurement: association by computational motif search

Genes (158):
HAS3, SUV39H2, LAMB4, SERINC1, BRWD1, MAPK8, GAB1, TSNAX, CLINT1, TBK1, SERP1, MIA3, FUBP3, CXCL12, MINK1, ANKIB1, PPP1R2, RSBN1, SPATS2, DLGAP1, NUDCD1, VASH2, MEF2C, DGAT1, KIF23,
HOXB3, PMEPA1, UFL1, TXLNG, RAPGEF6, TBC1D5, SYNCRIP, NAALADL2, GABRP, DIDO1, CNOT2, SEPHS1, C7, SSTR2, ENC1, CXADR, PAFAH1B1, UNC5B, CPOX, MYO5A, ARHGEF10, GPR173, SH2D1B, FLRT3, TIAL1,
TMEM196, YY1, EBF3, ARHGEF9, FNDC3B, TOR1AIP2, SULF1, ANKFY1, IPO9, CT62, P2RY13, CDC27, AKAP12, ZFYVE1, ABAT, LIMD2, FOXN2, PTPN21, GLYR1, SHOC2, SOCS7, ERBB3, RBM20, FAM76A, ZNF706,
HAPLN1, ANKRD52, ATP6V1C2, RPGRIP1L, SETBP1, ABCA1, NPEPPS, C1QTNF7, ONECUT2, AQP9, OLFM3, FRMD4B, RC3H1, CA5B, SOX10, WASL, GRIA4, SOX21, COMMD3-BMI1, BMI1, MON2, SCRT2, MIER3, ITGA10, TIA1,
SATB1, ARHGAP29, SGIP1, ARID1B, MPPED2, ERBB4, IMPG2, PSD2, DCC, PURB, SDC2, SUFU, SLC60A1, PHACTR2, ZBTB20, IGF1, ANKRD13C, USP47, BCL2, PSAPL1, SINHCAF, SOX6, ATAD2, ESRRG, USP9X,
AEBP2, NFIB, ERMN, C17orf75, MKNK1, KLB, SOX4, SV2B, TENM1, TMEM260, DCX, DCP2, SCN3B, ATP8A1, USP46, ATXN3, NUFIP2, SLC7A11, TNRC6C, HPSE, BCL11B, YOD1, BCAT1, TMOD2, PTPRT,
SMIM13, DOK6, UNC5C, LCOR, PGR, ST6GAL2, GEN1, NFIA

Gene set: hsa-miR-219-2-3p
Link: http://www.targetscan.org/cgi-bin/targetscan/vert_70/targetscan.cgi?mirg=hsa-miR-219-2-3p
